GO term: lateral element
Species: Saccharomyces cerevisiae S288C
Database: Gene Ontology annotations
Description: A proteinaceous core found between sister chromatids during meiotic prophase.
Identifier: GO:0000800
Synonyms: axial element
Parent terms: is a cellular anatomical structure; part of synaptonemal complex
Aspect: cellular component
Evidence codes: IDA direct assay; IPI physical interaction

Genes annotated directly (2):
- HOP1 (Hop1p): located in, IPI with RED1 PMID:9060462
- RED1 (Red1p): located in, IDA PMID:9060462
